# regulation of dendritic cell differentiation

Organism: Macaca mulatta
Source: Gene Ontology annotations
Aspect: biological process
Evidence codes: IEA electronic annotation

Any process that modulates the frequency, rate or extent of dendritic cell differentiation.

Genes annotated directly (1):
- CEBPB (CCAAT enhancer binding protein beta): involved in, IEA

Further genes annotated to more specific terms (4):
- LILRB1 (leukocyte immunoglobulin like receptor B1)
- CLEC12A (C-type lectin domain family 12 member A)
- TMEM176B (transmembrane protein 176B)
- AGER (advanced glycosylation end-product specific receptor)

Identifier: GO:2001198
Parent terms: is a regulation of leukocyte differentiation
Regulates: regulates dendritic cell differentiation
Child terms with annotated genes: negative regulation of dendritic cell differentiation (3); positive regulation of dendritic cell differentiation (1)
